ZNF155 (zinc finger protein 155)
Homo sapiens, GTRD 20.06

Method: at least one ChIP-seq meta-cluster of the factor in the promoter, -1000 to +100 bp from the transcription start site

Bound genes (3):
AC022146.2, C1orf159, TSC22D4
